# lymphocyte migration (GO:0072676)

Organism: Mus musculus
Source: miEAA, GO Annotations indirect mature

microRNAs (3):
- mmu-miR-1894-5p
- mmu-miR-29a-3p
- mmu-miR-29b-3p
